Curated Gene Ontology annotations of one organism
Evidence codes: EXP inferred from experiment

arylacetonitrilase activity (molecular function, GO:0047428)
- nit (Arylacetonitrilase): enables, EXP PMID:26521240

nitrilase activity (molecular function, GO:0000257)
- nit: enables, EXP PMID:26521240

Organism: Auricularia subglabra TFB-10046 SS5
